Phenotype: elongated metacarpal bones
Species: Mus musculus
Database: Mouse Genome Informatics, Mammalian Phenotype annotations of single-gene genotypes
Description: increased length of the five bones of the forepaws/hands that articulate proximally with the carpal bones and distally with the phalanges
Identifier: MP:0004638
Parent terms: is a abnormal metacarpal bone morphology; is a increased length of long bones

Genes whose perturbation gives this phenotype (2):
- Hoxd11 (homeobox D11): Hoxd11<tm2.1(Hoxd11)Mrc>/Hoxd11<tm2.1(Hoxd11)Mrc> PMID:12217321
- Sall4 (spalt like transcription factor 4): Sall4<Gt(XE027)Byg>/Sall4<+> PMID:16380715
